microRNA: hsa-miR-500a-3p
Species: Homo sapiens
Database: ENCORI (starBase), predicted sites supported by Argonaute CLIP-seq

Targets (408):
ABHD5, ABT1, AC012254.2, AC021087.5, ACBD3, ADI1, ADIPOR2, ADM, ADSS2, AFF3, AFF4, AGAP1, AHR, AIMP2, AL096711.2, ALAS1, ALDH1L2, ANAPC11, ANO6, AP2B1, AP3M1, ARCN1, ARHGAP29, ARIH1, ARK2N,
ARL1, ARL10, ARL6IP5, ARMC8, ARPP21, ARRDC4, ASXL2, ATL1, ATP1B1, ATP2A2, ATP6V1B2, ATXN1, ATXN7, AXL, AZIN1, B4GALT5, BASP1, BAZ2A, BEND4, BRI3BP, BRMS1L, BRWD1, BTF3L4, BTRC, CADM1,
CALU, CAP1, CASC3, CBX4, CCDC186, CCDC43, CCDC6, CCNT2, CD109, CD276, CDC14B, CDK6, CHEK1, CHTF8, CIPC, CIT, CIZ1, CLIC4, COL12A1, COX7C, CPNE8, CPSF2, CREB1, CREG1, CSDE1,
CSTF1, CTTN, DAAM1, DBNL, DCLK1, DCP2, DDX3X, DDX5, DERPC, DLG3, DMRTA2, DNAJC27, DNAJC9, DSP, DSTYK, DYRK1A, E2F3, EIF1AX, EIF2B1, EIF5, ELOVL4, EMB, ENC1, EP300, EPB41L1,
FAT1, FBXL19, FBXW7, FERRY3, FGFR1, FKTN, FLNB, FNBP1L, FNDC3B, FNIP2, FOXG1, FOXJ3, FOXK2, FUBP1, GABARAPL2, GAN, GAPVD1, GATD1, GINS1, GJA1, GLCCI1, GNAQ, GNPNAT1, GOLGA1, GOLGA2,
GOLM2, GPATCH8, GPR180, GRAMD1A, GREM1, GRIA1, GRIA2, GXYLT1, HARS2, HCFC1, HDGF, HDHD2, HEMK1, HIF1AN, HIPK1, HIPK3, HNRNPA0, HOXA10, HOXC11, HSPD1, IBA57, ICOSLG, IFIT2, IKZF5, IMPA1,
INA, IQGAP1, ITGB3BP, JADE1, JCAD, JDP2, JMY, JPH2, KALRN, KBTBD2, KCTD9, KDM4A, KDM7A, KIAA0408, KLF2, KLHL15, KPNA3, LATS1, LCOR, LIMCH1, LIN54, LPL, LRRC8B, LSM12, LUZP1,
LYRM7, MACIR, MAN2A1, MAP3K2, MAP3K9, MAPRE2, MATCAP2, MATR3, MBD2, MBNL1, ME1, MECP2, METTL2B, MFHAS1, MGAT1, MGAT4A, MKRN2, MOAP1, MOB1B, MPHOSPH8, MRPL43, MRPS16, MSANTD3, MTCL2, MTDH,
MTF1, MTNAP1, MTPAP, MYL6, MYLIP, NAA30, NAV1, NCOA3, NECAP1, NEDD4L, NEK7, NFAT5, NHSL3, NIN, NIPAL3, NLK, NOL9, NONO, NR1D2, NRBF2, NRF1, NSG1, NT5DC2, NXT2, OBSL1,
OLFM3, ONECUT2, OSBPL8, OTUD3, OTUD4, OTULIN, OXR1, PAFAH1B2, PANK3, PARP4, PATZ1, PAWR, PDCD6, PDE8A, PDXK, PEG10, PEX11A, PGM2L1, PGM5, PIAS2, PIKFYVE, PISD, PLK2, PLS3, PMAIP1,
PNPLA3, POLG, POU2F1, PPP2R1B, PPP2R2C, PPP4R1, PRICKLE1, PRKCE, PRLR, PROM2, PROX1, PRR14L, PRRG1, PSMB5, PSMD12, PTBP2, PTPN4, PTPRD, PTPRJ, PTTG1IP, PURB, PVR, RAB11A, RAB14, RAB21,
RALBP1, RAP1B, RASSF5, RBM12B, RBMS1, RCC2, RETREG2, RIMOC1, RNF14, RNF38, RO60, RPL28, RPL37, RPRD1B, RPRD2, RPS6KB1, RREB1, RTEL1-TNFRSF6B, RTF2, RTL8A, RUFY3, SAMD4A, SAMD8, SATB1, SBNO1,
SCN1A, SDC2, SEC24C, SEC63, SEPTIN8, SERBP1, SERTAD2, SETD2, SFMBT2, SGTB, SH3BP2, SHPRH, SIX4, SLC1A3, SLC25A13, SLC25A3, SLC26A6, SLC2A3, SLC31A1, SLC36A1, SLC4A7, SLC50A1, SLC6A11, SLC6A6, SLC7A1,
SLC7A11, SMIM13, SNRK, SOCS6, SPATA2L, SPATS2L, SPOCK1, SPRTN, SPTBN1, SREK1, STARD4, STAU2, STRN, STX6, SV2B, SYNDIG1, SYNPO2, TBC1D16, TBL1XR1, TENT2, TET1, TET3, TFAM, TLK1, TMEM41B,
TNFRSF6B, TNIK, TNPO1, TNRC6B, TP53BP1, TP53INP2, TRAM2, TRANK1, TULP4, UBA6, UBE2H, UBE2R2, UBE2Z, UBN2, USP12, USP46, USP9X, VCAN, VCL, VIM, VSIR, WAPL, WASL, WDR26, WDR3,
WDR48, WDR6, WWC1, XBP1, XIRP2, XTBD1, YIPF6, YWHAZ, ZBED3, ZBTB10, ZBTB3, ZBTB34, ZBTB43, ZBTB46, ZC3H12C, ZC3H4, ZC3HAV1, ZCCHC24, ZFHX4, ZFX, ZKSCAN8, ZMAT2, ZNF207, ZNF236, ZNF468,
ZNF496, ZNF620, ZNF641, ZNF644, ZNF652, ZNF708, ZNF711, ZRANB2
